Organism: Rattus norvegicus
Source: MSigDB C2, Enrichment Map gene sets
Note: members projected from human orthologs

Genes (23):
Casp8 Cflar Chuk Dap3 Fadd Ikbkb Ikbkg Map2k4 Map3k1 Mapk1 Mapk3 Mapk8 Pik3cb Pik3cd Pik3r1 Pik3r2 Pik3r3 Ripk1 Smpd1 Tnfrsf10b Tnfsf10 Tradd Traf2

Pathway: PID_TRAIL_PATHWAY
